Organism: Homo sapiens
Source: Enrichr library Jensen DISEASES
Set type: genes associated with a disease
Resource: http://diseases.jensenlab.org/

Genes (15):
- ATG14 (autophagy related 14)
- ATG5 (autophagy related 5)
- EPG5 (ectopic P-granules 5 autophagy tethering factor)
- GABARAPL1 (GABA type A receptor associated protein like 1)
- RB1CC1 (RB1 inducible coiled-coil 1)
- SNAP29 (synaptosome associated protein 29)
- SNX14 (sorting nexin 14)
- SPG11 (SPG11 vesicle trafficking associated, spatacsin)
- STX17 (syntaxin 17)
- TECPR2 (tectonin beta-propeller repeat containing 2)
- VAMP7 (vesicle associated membrane protein 7)
- VAMP8 (vesicle associated membrane protein 8)
- WDR45 (WD repeat domain 45)
- YKT6 (YKT6 vesicular SNARE protein)
- ZFYVE26 (zinc finger FYVE-type containing 26)

Set: Vici syndrome
